NRF1 (nuclear respiratory factor 1)
Homo sapiens, ChEA3 tissue library, retina

Content: genes co-expressed with the factor in samples of this tissue

Co-expressed genes (300):
ZNF143, ITFG2, TMEM161B, KANSL2, PCF11, RGS16, TTC32, KBTBD2, GATB, GKAP1, LEMD3, MARCHF1, MAP3K4, GPBP1, PPFIA2, RPS27P25, ZDHHC13, ACTG1P4, NKAPD1, SAXO6, SSX2IP, AGO4, CRB1, DOP1A, ZUP1,
GRIA1, SEPTIN7, NUP54, OLFM3, AMY2B, AFTPH, HEATR5B, SART3, USP47, PRSS35, CSPP1, NT5C2, BTBD10, OARD1, RIC8B, KHDRBS3, BMAL1, AC093698.1, PPP1R8, EPB41, SEC22A, SDHAP1, TRIB2, ZCCHC10, CLASP2,
ICA1L, TUBB2BP1, ARMC8, USPL1, ELF2, CRBN, CCDC66, ZGRF1, CEBPZ, WDR35, MAGI3, UIMC1, RAB28, NSG2, SNHG33, FBXW7, POLR2C, GRIA4, SPON1, RGS8, RPS4XP2, CCDC191, IGSF11, FABP5P2, BTBD8,
METTL3, PTPRR, HFM1, TRIM23, COA5, LINC02693, LRRC49, SP4, GPM6B, RP11-213G2.3, LETM1P2, REPS1, PDIK1L, ACTN4P2, SCAND3, CNTRL, KDR, ZDHHC17, VPS36, RIMBP2, R3HCC1L, RSBN1L, EPHA3, DPY19L2P2, EPB41L5,
CCDC181, HMGN2, SETD2, BBIP1, DERA, TRAK1, ALDH8A1, MFSD8, CDK13, ARPC3P2, SYT6, ACTR6, MTMR9, RPL21P42, ANGPTL1, VSX2, NAT8B, ZNF767P, YAF2, B3GALT2, CTC1, ANKRD46, ACVR2A, PEX1, H2AZ2,
NAB1, GDAP1, SLAIN1, TSLIG2, TADA2A, STX18, TTC21B, PCM1, DDX25, AP000797.2, BRAF, CACNA2D2, DYNC1LI1, AL135787.1, ESRRG, MGARP, NEUROD1, TOP2B, ZNF514, NFYB, FAM184A, YBX3P1, RD3L, C1QTNF3-AMACR, MRLN,
RNF144A, CLASP1, BCCIP, DNHD1, FGF14, MTURN, AP4B1, VIPR2, CLK4, DIPK1C, PRIMPOL, TNPO1, HEY2, AC026348.1, FBXO38, PGGT1B, HDAC9, CADM2, RHBDL3, TJP2, POC5, NSMCE4A, MARCHF3, MAPKAPK5, CH17-472G23.4,
FGD4, TMEM244, PASK, MAP2, PPP2CA, PRPSAP2, CNBP, AGK, LRRC4C, AK9, SLC35F1, EML1, PAN3, ZBTB18, NAA35, BTAF1, CTR9, PTAR1, USP16, ELMOD1, VPS45, ZNF510, TUBA1B, CWF19L2, PPM1A,
THSD7B, CNOT6L, CERKL, ZNF577, GAD2, FABP7, ARL6, IFT81, HNRNPCP6, CCDC89, RASA2, GTF2IRD2B, P2RY1, YTHDC1, EPC2, HEYL, PRKRA, PMS2P3, BHLHE22, STRBP, MTHFD1P1, PCGF7P, FAM161A, FUBP1, WDR17,
DUSP26, CAMSAP1, EEF1DP8, ZNF518A, MICU3, MRPL50, PPIE, STXBP5L, POU2F1, SENP6, CNTN4, PRKACB, BRD8, KIF4B, TRIM9, SREK1IP1, PIK3R4, PLCXD2, ST18, ECEL1, ZBTB11, KLHDC8A, CILK1, AHI1, IQCB1,
KMT5B, TXNDC16, BRD10, FBXW11, LSM11, KIF1B, ZNF638, C2CD5, CASP8AP2, MARCHF11, RSBN1, SCAF8, PIK3CA, RPS14P8, ZBTB34, LRGUK, EML5, ANKRD19P, AP3M2, MSI1, ABAT, KCTD7, ZFP62, CEP57, RP11-304F15.5,
KRT8P48, RP11-170N16.1, SRSF7, INTS4P2, HACE1, ZDHHC21, DENND5B, RP11-1277A3.2, POLR3F, MYNN, SYT9, RTN4, KDM5B, DNAJC19, AC144530.1, ERHP1, UNC13B, KIF3A, ID4, GRB10, NR2E1, PRPF3, TMEM67, KAT6A, BSPH1
